# L-isoleucine:2-oxoglutarate transaminase activity

Organism: Candida albicans SC5314
Source: Gene Ontology annotations
Aspect: molecular function
Evidence codes: IBA biological aspect of ancestor; IEA electronic annotation

Catalysis of the reaction: L-isoleucine + 2-oxoglutarate = (S)-3-methyl-2-oxopentanoate + L-glutamate.

Genes annotated directly (2):
- BAT21 (branched-chain-amino-acid transaminase): enables, IEA
- BAT22 (Bat22p): enables, IBA

Identifier: GO:0052656
Synonyms: L-isoleucine aminotransferase activity; L-isoleucine-2-oxoglutarate transaminase activity
Parent terms: is a branched-chain-amino-acid:2-oxoglutarate transaminase activity
